Organism: Aspergillus nidulans FGSC A4
Source: Gene Ontology annotations
Aspect: molecular function
Evidence codes: IBA biological aspect of ancestor

Genes annotated directly (2):
- ANIA_01568 (FGGY-family carbohydrate kinase): enables, IBA
- ANIA_06985 (FGGY-family carbohydrate kinase): enables, IBA

GO term: D-ribulokinase activity
Catalysis of the reaction: ATP + D-ribulose = ADP + D-ribulose 5-phosphate.
Identifier: GO:0019150
Parent terms: is a phosphotransferase activity, alcohol group as acceptor; is a carbohydrate kinase activity
